NSC-73613
Homo sapiens, Probes & Drugs

Targets (17):
- GABRB3 (gamma-aminobutyric acid type A receptor subunit beta3): biochemical pActivity 6.54
- GABRD (gamma-aminobutyric acid type A receptor subunit delta): biochemical pActivity 6.54
- GABRA1 (gamma-aminobutyric acid type A receptor subunit alpha1): biochemical pActivity 6.54
- GABRE (gamma-aminobutyric acid type A receptor subunit epsilon): biochemical pActivity 6.54
- GABRB1 (gamma-aminobutyric acid type A receptor subunit beta1): biochemical pActivity 6.54
- XK (X-linked Kx blood group antigen, Kell and VPS13A binding protein): biochemical pActivity 4.81
- GABRA5 (gamma-aminobutyric acid type A receptor subunit alpha5): biochemical pActivity 6.54
- GABRA2 (gamma-aminobutyric acid type A receptor subunit alpha2): biochemical pActivity 6.54
- GABRQ (gamma-aminobutyric acid type A receptor subunit theta): biochemical pActivity 6.54
- GABRG3 (gamma-aminobutyric acid type A receptor subunit gamma3): biochemical pActivity 6.54
- GABRB2 (gamma-aminobutyric acid type A receptor subunit beta2): biochemical pActivity 6.54
- GABRA4 (gamma-aminobutyric acid type A receptor subunit alpha4): biochemical pActivity 6.54
- GABRG2 (gamma-aminobutyric acid type A receptor subunit gamma2): biochemical pActivity 6.54
- GABRA6 (gamma-aminobutyric acid type A receptor subunit alpha6): biochemical pActivity 6.54
- GABRA3 (gamma-aminobutyric acid type A receptor subunit alpha3): biochemical pActivity 6.54
- GABRP (gamma-aminobutyric acid type A receptor subunit pi): biochemical pActivity 6.54
- GABRG1 (gamma-aminobutyric acid type A receptor subunit gamma1): biochemical pActivity 6.54
